Compound: PMID20005102C1
Species: Homo sapiens
Database: Probes & Drugs

Targets (32):
- ADCK1 (aarF domain containing kinase 1): inhibitor; biochemical pActivity 5.67
- ADK (adenosine kinase): inhibitor; biochemical pActivity 5.74
- AKT1 (AKT serine/threonine kinase 1): inhibitor; biochemical pActivity 9.0; cellular pActivity 6.3
- AKT2 (AKT serine/threonine kinase 2): inhibitor; biochemical pActivity 7.92
- AKT3 (AKT serine/threonine kinase 3): inhibitor; biochemical pActivity 9.0
- CDK4 (cyclin dependent kinase 4): inhibitor; biochemical pActivity 5.76
- CSNK1D (casein kinase 1 delta): inhibitor; biochemical pActivity 6.52
- CSNK1E (casein kinase 1 epsilon): inhibitor; biochemical pActivity 6.33
- CYP1A2 (cytochrome P450 family 1 subfamily A member 2): biochemical pActivity 4.3
- CYP2C19 (cytochrome P450 family 2 subfamily C member 19): biochemical pActivity 5.7
- CYP2C9 (cytochrome P450 family 2 subfamily C member 9): biochemical pActivity 6.3
- CYP2D6 (cytochrome P450 family 2 subfamily D member 6 (gene/pseudogene)): biochemical pActivity 5.3
- CYP3A4 (cytochrome P450 family 3 subfamily A member 4): biochemical pActivity 7.3
- GSK3B (glycogen synthase kinase 3 beta): cellular pActivity 6.3
- MAP4K5 (mitogen-activated protein kinase kinase kinase kinase 5): inhibitor; biochemical pActivity 6.24
- PAK1 (p21 (RAC1) activated kinase 1): inhibitor; biochemical pActivity 7.3
- PDK1 (pyruvate dehydrogenase kinase 1): biochemical pActivity 7.3
- PDPK1 (3-phosphoinositide dependent protein kinase 1): inhibitor; biochemical pActivity 7.3
- PRKACA (protein kinase cAMP-activated catalytic subunit alpha): inhibitor; biochemical pActivity 9.0
- PRKACB (protein kinase cAMP-activated catalytic subunit beta): inhibitor; biochemical pActivity 9.0
- PRKACG (protein kinase cAMP-activated catalytic subunit gamma): inhibitor; biochemical pActivity 9.0
- PRKAR1A (protein kinase cAMP-dependent type I regulatory subunit alpha): inhibitor; biochemical pActivity 9.0
- PRKAR1B (protein kinase cAMP-dependent type I regulatory subunit beta): inhibitor; biochemical pActivity 9.0
- PRKAR2A (protein kinase cAMP-dependent type II regulatory subunit alpha): inhibitor; biochemical pActivity 9.0
- PRKAR2B (protein kinase cAMP-dependent type II regulatory subunit beta): inhibitor; biochemical pActivity 9.0
- PRKCD (protein kinase C delta): inhibitor; biochemical pActivity 6.34
- PRKCQ (protein kinase C theta): inhibitor; biochemical pActivity 7.38
- PRKD2 (protein kinase D2): inhibitor; biochemical pActivity 7.24
- PRKD3 (protein kinase D3): inhibitor; biochemical pActivity 7.49
- ROCK1 (Rho associated coiled-coil containing protein kinase 1): biochemical pActivity 5.8
- RPS6KB1 (ribosomal protein S6 kinase B1): inhibitor; biochemical pActivity 8.15
- TNIK (TRAF2 and NCK interacting kinase): inhibitor; biochemical pActivity 6.91
